# protein-hormone receptor activity

Organism: Gallus gallus
Source: Gene Ontology annotations
Aspect: molecular function
Evidence codes: IEA electronic annotation

Combining with a protein hormone to initiate a change in cell activity.

Genes annotated directly: enables, IEA (7):
EXTL3, FSHR, GNRHR, LGR4, LGR5, LHCGR, TSHR

Further genes annotated to more specific terms (8):
MCHR1, ADIPOR1, A0A8V0ZRX3, INSR, INSRR, CMKLR1, GPR1, IGF1R

Identifier: GO:0016500
Parent terms: is a signaling receptor activity
Child terms with annotated genes: follicle-stimulating hormone receptor activity (1); luteinizing hormone receptor activity (1); gonadotropin-releasing hormone receptor activity (1); thyroid-stimulating hormone receptor activity (1); insulin receptor activity (3); melanin-concentrating hormone receptor activity (1); choriogonadotropin hormone receptor activity (1); adipokinetic hormone receptor activity (3); anti-Mullerian hormone receptor activity (1)
